microRNA set: TRAV12-2
Species: Homo sapiens
Database: miEAA, miRTarBase mature

microRNAs (1):
hsa-miR-335-5p
